# common bile duct neoplasm

Organism: Mus musculus
Source: Alliance of Genome Resources disease annotations
Evidence codes: IEA electronic annotation

Tumor or cancer of the COMMON BILE DUCT including the AMPULLA OF VATER and the SPHINCTER OF ODDI.

Associated genes (8):
- Apob (apolipoprotein B): marker via orthology, IEA based on APOB (Hsa)
- Fscn1 (fascin actin-bundling protein 1): marker via orthology, IEA based on FSCN1 (Hsa)
- Msln (mesothelin): marker via orthology, IEA based on MSLN (Hsa)
- Mtap (methylthioadenosine phosphorylase): marker via orthology, IEA based on MTAP (Hsa)
- Muc1 (mucin 1, transmembrane): marker via orthology, IEA based on MUC1 (Hsa)
- Muc4 (mucin 4): marker via orthology, IEA based on MUC4 (Hsa)
- Muc5ac (mucin 5, subtypes A and C, tracheobronchial/gastric): marker via orthology, IEA based on MUC5AC (Hsa)
- Tymp (thymidine phosphorylase): marker via orthology, IEA based on TYMP (Hsa)

Identifier: DOID:4608
Synonyms: common bile duct neoplasms; neoplasm of common bile duct
Parent terms: is a biliary tract benign neoplasm; is a common bile duct disease; is a Bile Duct Neoplasms
